# Zimmermann-Laband syndrome 1

Organism: Homo sapiens
Source: GenCC gene-disease validity submissions

Genes (1):
- KCNH1 (potassium voltage-gated channel subfamily H member 1): moderate (autosomal dominant, Ambry Genetics)

Identifier: MONDO:0024526
